Organism: Mus musculus
Source: Mouse Genome Informatics, Mammalian Phenotype annotations of single-gene genotypes

Genes whose perturbation gives this phenotype (3):
- Egfr (epidermal growth factor receptor): Egfr<wa2>/Egfr<wa2>
- Krt25 (keratin 25): Krt25<Re>/Krt25<Re>; Krt25<Re>/Krt25<+>
- Ets2 (Ets proto-oncogene 2, transcription factor): Ets2<tm1Rgo>/Ets2<tm1Rgo> PMID:9573048

Phenotype: increased curvature of guard hairs
greater bending arch of the guard hairs
Identifier: MP:0000399
Synonyms: increased curvature of monotrich hair
Parent terms: is a increased curvature of hairs; is a abnormal guard hair morphology
